Organism: Canis lupus familiaris
Source: Gene Ontology annotations
Aspect: biological process
Evidence codes: IEA electronic annotation; ISS sequence or structural similarity

Genes annotated directly (1):
- DAG1 (dystroglycan 1): involved in, ISS; IEA

Genes annotated directly: involved in, IEA (9):
CCR7 LAMA1 PIK3CB WNT5A MUSK CRKL A0A8I3NGQ0 PIK3CG LRP4

GO term: positive regulation of Rac protein signal transduction
Any process that activates or increases the frequency, rate or extent of Rac protein signal transduction.
Identifier: GO:0035022
Synonyms: up regulation of Rac protein signal transduction; up-regulation of Rac protein signal transduction; upregulation of Rac protein signal transduction
Parent terms: is a regulation of Rac protein signal transduction; is a positive regulation of small GTPase mediated signal transduction
Regulates: positively regulates Rac protein signal transduction
